Gene list: HP_THIN_LOWER_LIP_VERMILION
Species: Homo sapiens
Database: MSigDB 2026.2.Hs, Human Phenotype Ontology
Description: Thin lower lip vermilion. Height of the vermilion of the medial part of the lower lip more than 2 SD below the mean. Alternatively, an apparently reduced height of the vermilion of the lower lip in the frontal view (subjective). [PMID:19125428]
Exact source: HP:0010282

Members (6):
- HS2ST1 (heparan sulfate 2-O-sulfotransferase 1)
- KNSTRN (kinetochore localized astrin (SPAG5) binding protein)
- MDGA2 (MAM domain containing glycosylphosphatidylinositol anchor 2)
- PIGN (phosphatidylinositol glycan anchor biosynthesis class N)
- PIK3CD (phosphatidylinositol-4,5-bisphosphate 3-kinase catalytic subunit delta)
- THOC6 (THO complex subunit 6)
